# majority die during second instar larval stage

Organism: Drosophila melanogaster
Source: FlyBase phenotype annotations (phenotypic class, or the anatomical structure affected)
Aspect: phenotypic class

A phenotype of a population that is the death of the majority of animals in that population during the second instar larval stage.

Genes whose perturbation gives this phenotype (10):
- blw (bellwether): blw<KG05893> PMID:23943867
- CG2747 (uncharacterized protein): Heatr5<1> PMID:37872872
- dsb (debris buster): dsb<ko> PMID:28821389
- Khc (Kinesin heavy chain): Khc<27> PMID:29728423; Khc<β5-loop8-swap> PMID:29728423
- not (non-stop): not<5-HA-1189> PMID:35393473
- SPARC (Secreted protein, acidic, cysteine-rich): SPARC<MI00329> PMID:25529377
- Tgi (Tondu-domain-containing Growth Inhibitor): Tgi<ΔP> PMID:23725764
- Upf1 (Upf1 RNA helicase): Upf1<26A> (male) PMID:24429422
- Upf2 (Upf2): Upf2<14J> (male) PMID:24429422
- Zdhhc8 (Zinc finger DHHC-type containing 8): Zdhhc8<KO1> PMID:30735487

Further genes annotated to more specific terms (11):
Dis3 Rexo5 LTV1 Adck1 CIAPIN1 CRIF wcy apn Eogt Dhc64C Su(var)3-7

Identifier: FBcv:0002013
Parent terms: is a majority die during larval stage; is a some die during second instar larval stage
Child terms with annotated genes: lethal - all die during second instar larval stage (11)
